Organism: Homo sapiens
Source: miEAA, miRTarBase mature

microRNAs (14):
hsa-miR-6756-3p, hsa-miR-942-5p, hsa-miR-4753-3p, hsa-miR-6809-3p, hsa-miR-147a, hsa-miR-5088-3p, hsa-miR-130b-5p, hsa-miR-6818-5p, hsa-miR-644a, hsa-miR-3127-3p, hsa-miR-3679-3p, hsa-miR-4446-5p, hsa-miR-3911, hsa-miR-2113

microRNA set: C15orf61
